ABC-type phytochelatin transporter activity
Schizosaccharomyces pombe, Gene Ontology annotations

Enables the directed movement of a phytochelatin from one side of a membrane to the other. Phytochelatins are a group of peptides that bind metals (Cd, Zn, Cu, Pb, Hg) in thiolate coordination complexes.

Identifier: GO:0044604
Synonyms: ABC-type phytochelatin transmembrane transporter activity
Parent terms: is a ABC-type transporter activity
Aspect: molecular function
Evidence codes: IMP mutant phenotype

Genes annotated directly (2):
- abc2 (ATP-binding cassette glutathione S-conjugate transporter Abc2): enables, IMP PMID:20937798
- hmt1 (vacuolar phytochelatin and glutathione S-conjugate ABC family transmembrane transporter Hmt1): enables, IMP PMID:20937798; IMP PMID:7876244
